thiosulfate transport
Arabidopsis thaliana, Gene Ontology annotations

The directed movement of thiosulfate into, out of or within a cell, or between cells, by means of some agent such as a transporter or pore.

Identifier: GO:0015709
Synonyms: thiosulphate transport
Parent terms: is a inorganic anion transport; is a sulfur compound transport
Aspect: biological process
Evidence codes: IBA biological aspect of ancestor

Genes annotated directly (3):
- DIC2 (dicarboxylate carrier 2): involved in, IBA
- DIC3 (dicarboxylate carrier 3): involved in, IBA
- UCP5 (uncoupling protein 5): involved in, IBA
